# regulation of release of sequestered calcium ion into cytosol by sarcoplasmic reticulum

Organism: Bos taurus
Source: Gene Ontology annotations
Aspect: biological process
Evidence codes: IBA biological aspect of ancestor; IDA direct assay; IEA electronic annotation; ISA sequence alignment; ISS sequence or structural similarity

Any process that modulates the rate, frequency or extent of release of sequestered calcium ion into cytosol by the sarcoplasmic reticulum, the process in which the release of sequestered calcium ion by sarcoplasmic reticulum into cytosol occurs via calcium release channels.

Genes annotated directly (7):
- AKAP6 (A-kinase anchoring protein 6): involved in, IBA
- CALM2 (calmodulin 2): involved in, IEA
- FKBP1B (FKBP prolyl isomerase 1B): involved in, ISA PMID:12508222
- CALM (calmodulin-like): involved in, IDA PMID:19220289; IBA
- DHRS7C (dehydrogenase/reductase 7C): involved in, ISS
- LOC783879 (glutathione S-transferase mu 1): involved in, IEA
- A0A3Q1MR28: involved in, IBA

Further genes annotated to more specific terms (4):
RYR2, LOC112445968, FKBP1A, ANK2

Identifier: GO:0010880
Parent terms: is a regulation of release of sequestered calcium ion into cytosol
Regulates: regulates release of sequestered calcium ion into cytosol by sarcoplasmic reticulum
Child terms with annotated genes: regulation of cardiac muscle contraction by regulation of the release of sequestered calcium ion (7); regulation of skeletal muscle contraction by regulation of release of sequestered calcium ion (1)
